# Pyruvate Dehydrogenase Complex Deficiency Disease

Organism: Homo sapiens
Source: Harmonizome dataset DisGeNET Gene-Disease Associations
Set type: disease
Association: gene-disease associations curated from genetic association studies
Measurement: genetic association by data aggregation from genome-wide association and other genetic association studies

Genes (18):
- ACE (angiotensin I converting enzyme)
- CHPT1 (choline phosphotransferase 1)
- DHDDS (dehydrodolichyl diphosphate synthase subunit)
- DLAT (dihydrolipoamide S-acetyltransferase)
- DLD (dihydrolipoamide dehydrogenase)
- ECHS1 (enoyl-CoA hydratase, short chain 1)
- GSTZ1 (glutathione S-transferase zeta 1)
- LIPT1 (lipoyltransferase 1)
- LONP1 (lon peptidase 1, mitochondrial)
- PDHA1 (pyruvate dehydrogenase E1 subunit alpha 1)
- PDHA2 (pyruvate dehydrogenase E1 subunit alpha 2)
- PDHB (pyruvate dehydrogenase E1 subunit beta)
- PDHX (pyruvate dehydrogenase complex component X)
- PDK4 (pyruvate dehydrogenase kinase 4)
- PDP1 (pyruvate dehydrogenase phosphatase catalytic subunit 1)
- PDX1 (pancreatic and duodenal homeobox 1)
- PPP1R2C (PPP1R2 family member C)
- SLC9A6 (solute carrier family 9 member A6)

Link: https://www.disgenet.org/browser/0/1/0/C0751596
